Organism: Aspergillus nidulans FGSC A4
Source: Gene Ontology annotations
Aspect: molecular function
Evidence codes: IBA biological aspect of ancestor

Genes annotated directly (1):
- ANIA_10478 (uncharacterized protein): enables, IBA

GO term: tubulin N-terminal-methionine acetyltransferase activity
Catalysis of the reaction: acetyl-CoA + N-terminal L-methionyl-[tubulin] = CoA + H+ + N-terminal N(alpha)-acetyl-L-methionyl-[tubulin]. The N-terminus of both alpha- and beta-tubulin are acetylated.
Identifier: GO:0120519
Synonyms: tubulin N-terminal N-acetyltransferase activity
Parent terms: is a protein-N-terminal amino-acid acetyltransferase activity
